Organism: Homo sapiens
Source: ChEA3 tissue library, upper GI
Content: genes co-expressed with the factor in samples of this tissue

Co-expressed genes (300):
NF1P3 RP1-49C23.1 NF1P5 RP11-1G11.2 RP11-154D3.1 AC002056.3 RP11-1018J11.1 RP11-65E22.2 RP11-452G18.1 CIAO2AP1 AC104651.2 RP3-445O10.1 SGIP1 LGALS12 CTC-360J11.4 RPL29P22 RP11-342L8.2 STRCP1 MARCHF4 MCHR1 AC007204.3 GDAP1L1 SNX19P1 HMGB3P24 TRPC6P1
OR8C1P RP11-556G22.1 VGLL2 MT1HL1 CH17-472G23.1 RP11-323I15.3 ARL2-SNX15 CETN4P ZBTB8OSP2 PRPH GOLGA7B CTA-246H3.11 MKX MTCO1P19 AC006946.12 NEUROD6 CDKL2 AC006987.4 GAPDHP42 NGB ANGPTL5 NKAIN1 DMRTC1B BAALC TMEM169
VAT1L SCG3 CES5A NOS1 TBX3 RP11-357G3.2 RET DNER RIT2 VIP ELAVL4 DGKI RP3-403A15.5 TMEFF2 KIF1A ERVFRD-1 RAPSN NR0B1 TCEAL2 CHD5 RP11-462D18.2 DLL3 SCG5 PRM3 SLC4A10
NANOS3 MTND4P32 PPIAP15 RP11-28P17.3 CLVS2 CHRNA4 DNAJC6 TPT1P12 TMEM59L TUBB2B BEX2 NICOL1 UNC5D DLG2 RP11-3D23.1 UCHL1 STK32B CHST8 MAP1B RP11-219A15.1 RPL17P20 SV2C NSG1 CYP4A22 CHRNB4
RP11-261B23.2 CHGB CCDC184 ARL4AP2 DPYSL2 FRRS1L DLX6 TUBB3 MAP2 AC138645.1 ATP6V1G2 CTD-3145H4.1 ATF4P3 PAFAH1B3 DPRXP4 KCNQ3 CHAC2 FAAHP1 CYP3A4 CELF5 NPY2R RUNDC3B MYO18B CDO1 TMSB10P1
TUBA1A SCN2A TUBB2A OACYLP NDUFC2 RNF112 FRG1KP TRIM67 APLP1 GNG8 MAPT RTN1 NCOA7 PCLO TSTD2 TCAF1 TMX4 FAM131B PGM2L1 CRIP2 RP11-403N16.5 GAP43 KCNA2 PPP2CA EIF4A2P3
GNB1L ARL2 GNAQP1 FAM241B UBE2L6 AC011742.3 AC007560.1 KLHL1 FSD1 ANK2 RP1-309K20.6 TBPL1 NAP1L5 ETV1 SNRPGP14 AC000374.1 NRXN1 VAMP2 ROGDI RP13-685P2.7 CALY KIF21A ATP5F1AP3 LIX1 RAP1GDS1
KLHL28 SCG2 ADCYAP1 CT45A5 RP11-430C1.2 TRIM71 APC LIN7B CT45A10 SYNGR3 CDH2 DRAXIN PTPRR MLLT11 NELL2 PPBP RP11-1016B18.1 C14orf132 DIRAS3 CARMIL3 BEX1 NEFL C11orf71 ABLIM2 PCDHA6
UPP2 FAM76A SUMO1 RAB6B PSMD8 RP11-369K16.1 PCSK1N CRABP1 PMCHL1 LTK CRMP1 TAGLN3 CCDC144CP FYRD1 PGBDF PKIA CHRNA7 TMEM196 G6PC1 KRT8P51 GAPDHP62 ARC RADIL NBEA VGF
MCUR1 SNAP91 SERPINE3 RPL10AP5 RBMS3 UBE2V2 RP11-389O22.4 RBP1 NACAD ZDHHC2 PAK3 CR392000.1 PCDHA1 C1QTNF8 BTBD8 RP11-57C19.6 LRRC37A12P AC017078.1 ZNF804B RPL7P17 RAB33A TRIM36 SCN3A SPATA24 FAIM2
NAA10 VN1R31P CEP15 SLCO1B7 XPR1 ANO4 CYCS PHOX2B CTB-2L9.1 RP11-267J23.4 INA OTUD7A BTBD17 NXF2 DPYSL3 TMEM97 JAKMIP1 CYP51A1P2 RP11-58K22.2 AC068522.4 GAL MANEAL ZSWIM6 ADGRA1 SEPTIN6
TTBK1 TMEM255B AC073410.1 TMEM200C KIF5C MMP17 KCNN1 GNAO1 TBCB MOAP1 DLX5 CCDC144NL TRAPPC5 RP11-329A14.1 TMEM178B TMEM132E BEX4 RP3-422G23.4 SRRM3 RPL31P49 RP11-244H3.4 TMEM105 SNAP25 FAM90A2P KLHDC9

Transcription factor: TLX2 (T cell leukemia homeobox 2)
